Organism: Mus musculus
Source: miEAA, miRTarBase mature

microRNAs (19):
mmu-miR-125a-3p mmu-miR-1933-3p mmu-miR-298-5p mmu-miR-3083-5p mmu-miR-30a-5p mmu-miR-30b-5p mmu-miR-30c-5p mmu-miR-30d-5p mmu-miR-30e-5p mmu-miR-329-3p mmu-miR-362-3p mmu-miR-384-5p mmu-miR-466f-3p mmu-miR-466i-3p mmu-miR-466m-3p mmu-miR-466o-3p mmu-miR-5107-5p mmu-miR-711 mmu-miR-762

microRNA set: Cep170b
